# thyroid hormone metabolic process

Organism: Homo sapiens
Source: Harmonizome dataset GO Biological Process Annotations
Set type: biological process
Association: gene-biological process associations from curated gene annotations
Measurement: association by literature curation

The chemical reactions and pathways involving any of the compounds secreted by the thyroid gland, largely thyroxine and triiodothyronine. (Gene Ontology, GO_0042403)

Genes (15):
CPQ, CRYM, DIO1, DIO2, DIO3, DUOX1, DUOX2, FOXE1, GCNT4, IYD, MED1, SLC5A5, SULT1B1, TG, TPO

Link: http://amigo.geneontology.org/amigo/term/GO:0042403
